# pemphigus vulgaris

Organism: Rattus norvegicus
Source: Rat Genome Database disease ontology annotations
Evidence codes: ISO sequence orthology; ISS sequence or structural similarity

A pemphigus characterized by autosomal dominant blisters and erosions on the skin and mucous membranes erosions cause by autoantibodies to intercellular cement substance.

Genes annotated directly (2):
- RT1-Bb (RT1 class II, locus Bb): ISO PMID:28197992
- Dsg3 (desmoglein 3): ISS from MouseDO

Identifier: DOID:0060851
Synonyms: familial pemphigus vulgaris
Parent terms: is a pemphigus
